microRNA: cfa-miR-300
Species: Canis lupus familiaris
Database: miRDB v6.0
Method: targets predicted by MirTarget, scored from 50 to 100; a score above 80 is most likely real

Predicted targets, score 80 to 90 (38):
- CHODL (chondrolectin)
- GK5 (glycerol kinase 5)
- KDM5A (lysine demethylase 5A)
- RFX3 (regulatory factor X3)
- HDHD2 (haloacid dehalogenase like hydrolase domain containing 2)
- RAB10 (RAB10, member RAS oncogene family)
- ATP10B (ATPase phospholipid transporting 10B (putative))
- SEMA3C (semaphorin 3C)
- ADAM12 (ADAM metallopeptidase domain 12)
- ZMYND8 (zinc finger MYND-type containing 8)
- PEG10 (paternally expressed 10)
- MAPKAPK5 (MAPK activated protein kinase 5)
- LRRC2 (leucine rich repeat containing 2)
- PLPPR4 (phospholipid phosphatase related 4)
- APPL1 (adaptor protein, phosphotyrosine interacting with PH domain and leucine zipper 1)
- VAMP3 (vesicle associated membrane protein 3)
- OXA1L (OXA1L mitochondrial inner membrane protein)
- TMEM108 (transmembrane protein 108)
- MAMDC2 (MAM domain containing 2)
- AHSG (alpha 2-HS glycoprotein)
- MPC1 (mitochondrial pyruvate carrier 1)
- CCDC43 (coiled-coil domain containing 43)
- ATP6V0C (ATPase H+ transporting V0 subunit c)
- SEMA3A (semaphorin 3A)
- TMEM161B (transmembrane protein 161B)
- TNKS (tankyrase)
- C37H2orf69 (chromosome 37 C2orf69 homolog)
- ABCA1 (ATP binding cassette subfamily A member 1)
- FBXW7 (F-box and WD repeat domain containing 7)
- PTPRD (protein tyrosine phosphatase receptor type D)
- NUP54 (nucleoporin 54)
- SEC24C (SEC24 homolog C, COPII coat complex component)
- KLF17 (KLF transcription factor 17)
- ACO1 (aconitase 1)
- TAF9B (TATA-box binding protein associated factor 9b)
- FCHSD2 (FCH and double SH3 domains 2)
- ZFP36L1 (ZFP36 ring finger protein like 1)
- SLC38A6 (solute carrier family 38 member 6)

Predicted targets, score 90 to 100 (17):
- ANKRD12 (ankyrin repeat domain 12)
- C1QB (complement C1q B chain)
- CDC42BPG (CDC42 binding protein kinase gamma)
- COL6A5 (collagen type VI alpha 5 chain)
- DAPP1 (dual adaptor of phosphotyrosine and 3-phosphoinositides 1)
- LECT2 (leukocyte cell derived chemotaxin 2)
- MAN1A2 (mannosidase alpha class 1A member 2)
- MTCL2 (microtubule crosslinking factor 2)
- NMD3 (NMD3 ribosome export adaptor)
- PIK3CG (phosphatidylinositol-4,5-bisphosphate 3-kinase catalytic subunit gamma)
- PNMA6A (PNMA family member 6A)
- RASEF (RAS and EF-hand domain containing)
- SLC25A53 (solute carrier family 25 member 53)
- SLC35F5 (solute carrier family 35 member F5)
- TRIM16 (tripartite motif containing 16)
- ZBTB11 (zinc finger and BTB domain containing 11)
- ZNF143 (zinc finger protein 143)

Transcript models since retired from RefSeq, score 80 or more (135):
- XM_014114809
- XM_014106970
- XM_005627034
- XM_014108766
- XM_014106972
- XM_014116206
- XM_542589
- XM_005615911
- XM_014121319
- XM_014115526
- XM_014121460
- XM_005630353
- XM_014106974
- XM_014106985
- XM_014111407
- XM_005637443
- XM_014120834
- XM_844638
- XM_005631000
- XM_005619236
- XM_005630068
- XM_005634439
- XM_535258
- XM_014106981
- XM_005615913
- XM_014118897
- XM_535771
- XM_014119141
- XM_014115945
- XM_014115525
- XM_848216
- XM_014115529
- XM_014110404
- XM_014121701
- XM_005633661
- XM_005623010
- XM_014106971
- XM_005627035
- XM_005635832
- XM_014117758
- XM_005638429
- XM_005632018
- XM_014106977
- XM_005615908
- XM_005626927
- XM_005622836
- XM_005633237
- XM_005615822
- XM_005618241
- XM_005630067
- XM_005619039
- XM_845168
- XM_005623081
- XM_005638428
- XM_005637569
- XM_014115944
- XM_014117753
- XM_014106983
- XM_003639207
- XM_014118028
- XM_014117752
- XM_014106973
- XM_014106984
- XM_014106978
- XM_014109022
- XM_005639869
- XM_005628654
- XM_539483
- XM_005634437
- XM_014115660
- XM_540152
- XM_005641757
- XM_005615917
- XM_014115661
- XM_005635116
- XM_005634442
- XM_014121702
- XM_005632016
- XM_543942
- XM_005639448
- XM_014106979
- XM_005641747
- XM_014106969
- XM_014106982
- XM_538484
- XM_014115947
- XM_005617451
- XM_005626928
- XM_537975
- XM_005629339
- XM_860764
- XM_014122811
- XM_005635833
- XM_005615881
- XM_014109884
- XM_005627039
- XM_014106805
- XM_014120429
- XM_014117761
- XM_014106957
- XM_005632019
- XM_014115950
- XM_014118027
- XM_014108574
- XM_014121318
- XM_005639449
- XM_005627037
- XM_005630352
- XM_014109657
- XM_014106975
- XM_005632017
- XM_005634440
- XM_005630354
- XM_014109866
- XM_014108752
- XM_014115951
- XM_014108767
- XM_544049
- XM_005630356
- XM_014113041
- XM_014115530
- XM_014117754
- XM_014115949
- XM_005630355
- XM_014115528
- XM_014112907
- XM_854453
- XM_005637933
- XM_005628653
- XM_005615912
- XM_014117757
- XM_014117756
- XM_014115946
- XM_014117755
- XM_014106976
